Transcription factor: JRKL (JRK like)
Species: Homo sapiens
Database: ChEA3 tissue library, upper GI
Content: genes co-expressed with the factor in samples of this tissue

Co-expressed genes (300):
RP11-241F15.10, RP11-420H19.3, ZSCAN18, SPMIP4, RP11-404O13.4, AC012671.2, RPS4XP23, CFAP144P1, RPS20P24, PPIAL4A, FAM153A, POTEB3, RP3-347M6.1, PLCH1, RP11-306I1.1, TNFRSF25, PRSS54, FCRL1, CERT1, FAM120B, BTG3P1, POLR3G, RTCA, RPL18AP3, RPS23P10,
RYK, CRYBB3, WNT5B, FAM238B, ARHGAP30, C19orf25, EVL, CCDC200, RPS10P20, WSB1, AP000275.65, ATP6AP1, CACNA2D3, PCDHGB9P, AC010677.5, NUDT16, ALG1L13P, NCOA6, KIAA0319L, LAMC3, LRRC37A7P, DHRS2, TECPR2, WAC, C16orf86,
RP3-477M7.5, AP000857.2, RPL26P31, ZCRB1, RP11-160H12.3, RP3-432I18.1, TNNT3, HYAL4, NIFKP1, MOG, OR7E129P, SETP17, IGHVII-44-3, MNX1, ELF2, FOXH1, RP11-7F18.1, RP11-432M8.18, CHKB, RP3-455J7.3, INTS11, RP3-425C14.6, FAM185BP, RP11-313M3.1, DALRD3,
ZDHHC1, ANAPC4, ANGEL2, UNC5C, EID2, DDX18P1, FGFR3, TRPV4, HSD17B3, BMP8A, AC018892.9, PROCA1, NUP58, IVD, RPS2P1, OR7E121P, DSCR8, DNAI4, RP11-401E5.2, TMED8, RPL21P10, UPK3BL1, DEGS2, PCM1, ACTR6,
NAA80, PRR27, HAUS7, PFN1P8, VPS36, DGCR6, POTEH, HNRNPCP6, UGT1A10, ZXDC, DSTYK, RPL7P11, APRT, HDAC10, NAB1, TCF24, GLUD1P2, JKAMP, AL136097.1, RPL29P2, DYNLT4, ZMYND10, RPL30P15, ADM2, SPICE1,
AC011380.8, ZNF440, RP11-109P14.8, HACL2, RP11-371A22.1, RPL23AP87, AADAC, HOXA3, TMEM89, AC018463.5, NAGK, RP11-296A18.5, TMCC1, PRAMEF14, SERAC1, CMAS, HSP90AB4P, CYP2W1, DRC1, MTDH, TMEM231, DNAH9, HEMK1, ANKAR, MKRN9P,
SMYD5, BBOF1, MUC20, BCORL1, PTRH1, TMEM138, MYO19, RHPN1, PLAC8, RP11-436H11.1, LRRC37A9P, OR1AB1P, FAM47E, LPAR3, BTN2A3P, MPHOSPH9, CNKSR1, SLC35E2B, TMEM192, ANKMY1, TMEM161A, CYP11A1, PLA2G4B, GOLGB1, MRAS,
HMGN3, FBXO42, SMG1P2, DENND6B, RP11-254A17.1, ZNF320, MTIF2, C2CD2L, ZNF721, SLC25A16, RP11-444E17.6, IKZF4, AKAP9, C20orf96, MSL1, GET4, SUPV3L1, RBM47, BDH1, PLA2G6, IFT20, RNF121, ANKRD66, IGF2BP1, SHTN1,
CATSPER2P1, RP11-687F6.4, ILDR1, DYNLRB2, RP11-468N14.11, FAM220A, RAP1GDS1, SNTN, KCNS2, BLZF1, KHDC1L, POLR2L, RP11-340E6.1, LA16C-3G11.7, CD160, N4BP3, LRRC37A3, DNAI1, RINT1, LDLRAD1, ZNF599, MRGBP, CKB, KATNBL1P6, CTB-159G17.4,
NIM1K, MOK, PJVK, SORBS3, LRRC10B, ABCC2, MPG, SCGB2A1, HINFP, ZFAND2B, AIPL1, SNX9, BAIAP3, FRS2, DNAAF1, CCDC138, DLEC1, PDILT, SRSF10, DNAH7, ZNF850, C14orf39, ADGB, GAPT, DNAJC25,
CSNK2B, DYNC2H1, RP11-9J18.1, TMEM190, DRC10, CAPS, AC002310.13, ZCCHC2, TTLL3, TIPE1, ANKRD20A7P, DPP10, SHCBP1L, SMIM22, EPB41L4B, HERPUD2, SPAG6, CAPN12, PRAMEF1, BST1, MKKS, GORAB, RP11-569D9.5, LRRIQ1, RPA3,
RP11-360D2.2, RPL10P3, DPY19L2P1, RP11-332O19.2, TMEM131, AC107081.1, DNAH10, SGSM2, NPM1P52, ZPLD1, TMEM174, CDK15, FAM106A, CIROZ, NPM1P43, CFAP100, SETP9, PTPRK, DPY30, CDHR3, DMRTC1, USP50, HYDIN, RP11-481N16.1, RP11-401E9.3
